# CREB3

Organism: Homo sapiens
Source: Harmonizome dataset Pathway Commons Protein-Protein Interactions
Set type: interacting protein
Association: protein-protein associations from low-throughput or high-throughput protein-protein interaction data
Measurement: association by data aggregation

cAMP responsive element binding protein 3. This gene encodes a transcription factor that is a member of the leucine zipper family of DNA binding proteins. This protein binds to the cAMP-response element and regulates cell proliferation. The protein interacts with host cell factor C1, which also associates with the herpes simplex virus (HSV) protein VP16 that induces transcription of HSV immediate-early genes. This protein and VP16 both bind to the same site on host cell factor C1. It is thought that the interaction between this protein and host cell factor C1 plays a role in the establishment of latency during HSV infection. This protein also plays a role in leukocyte migration, tumor suppression, and endoplasmic reticulum stress-associated protein degradation. Additional transcript variants have been identified, but their biological validity has not been determined.[provided by RefSeq, Nov 2009] (NCBI Entrez Gene Database, 10488)

Genes (139):
- SLC19A3 (solute carrier family 19 member 3)
- PTPN9 (protein tyrosine phosphatase non-receptor type 9)
- SCLY (selenocysteine lyase)
- BCAT2 (branched chain amino acid transaminase 2)
- SCP2 (sterol carrier protein 2)
- TECR (trans-2,3-enoyl-CoA reductase)
- PLPP1 (phospholipid phosphatase 1)
- TMEM234 (transmembrane protein 234)
- ACSL5 (acyl-CoA synthetase long chain family member 5)
- JUN (Jun proto-oncogene, AP-1 transcription factor subunit)
- ICAM4 (intercellular adhesion molecule 4 (Landsteiner-Wiener blood group))
- CREB3L4 (cAMP responsive element binding protein 3 like 4)
- RAB23 (RAB23, member RAS oncogene family)
- COPS5 (COP9 signalosome subunit 5)
- SYNGR1 (synaptogyrin 1)
- ORMDL1 (ORMDL sphingolipid biosynthesis regulator 1)
- SLC30A2 (solute carrier family 30 member 2)
- NFIL3 (nuclear factor, interleukin 3 regulated)
- MARCHF5 (membrane associated ring-CH-type finger 5)
- TRAM1 (translocation associated membrane protein 1)
- CCR1 (C-C motif chemokine receptor 1)
- FIS1 (fission, mitochondrial 1)
- NFE2L3 (NFE2 like bZIP transcription factor 3)
- TSPAN4 (tetraspanin 4)
- SLC2A3 (solute carrier family 2 member 3)
- HDAC3 (histone deacetylase 3)
- CELA3A (chymotrypsin like elastase 3A)
- RPS3A (ribosomal protein S3A)
- SLC50A1 (solute carrier family 50 member 1)
- LMBR1L (limb development membrane protein 1 like)
- BNIP3 (BCL2 interacting protein 3)
- CLCN7 (Cl-/H+ antiporter 7)
- TSPAN7 (tetraspanin 7)
- P4HA2 (prolyl 4-hydroxylase subunit alpha 2)
- TMEM51 (transmembrane protein 51)
- NFE2L2 (NFE2 like bZIP transcription factor 2)
- ITM2B (integral membrane protein 2B)
- DNAJC30 (DnaJ heat shock protein family (Hsp40) member C30)
- MAFK (MAF bZIP transcription factor K)
- MS4A1 (membrane spanning 4-domains A1)
- BIK (BCL2 interacting killer)
- BCAP29 (B cell receptor associated protein 29)
- CEBPG (CCAAT enhancer binding protein gamma)
- TMEM14B (transmembrane protein 14B)
- SHMT2 (serine hydroxymethyltransferase 2)
- STX7 (syntaxin 7)
- BATF3 (basic leucine zipper ATF-like transcription factor 3)
- TMEM230 (transmembrane protein 230)
- TTLL5 (tubulin tyrosine ligase like 5)
- CYB561 (cytochrome b561)
- AGPAT3 (1-acylglycerol-3-phosphate O-acyltransferase 3)
- SLC61A1 (solute carrier family 61 member 1)
- CT45A5 (cancer/testis antigen family 45 member A5)
- TMEM115 (transmembrane protein 115)
- SLC29A1 (solute carrier family 29 member 1 (Augustine blood group))
- CREB3L1 (cAMP responsive element binding protein 3 like 1)
- SACM1L (SAC1 like phosphatidylinositide phosphatase)
- APOD (apolipoprotein D)
- TMEM140 (transmembrane protein 140)
- CREBZF (CREB/ATF bZIP transcription factor)
- SLC35H1 (solute carrier family 35 member H1)
- DCSTAMP (dendrocyte expressed seven transmembrane protein)
- MALL (mal, T cell differentiation protein like)
- ALG3 (ALG3 alpha-1,3- mannosyltransferase)
- SEC22B (SEC22 homolog B, vesicle trafficking protein)
- APPBP2 (amyloid beta precursor protein binding protein 2)
- SCAMP5 (secretory carrier membrane protein 5)
- OS9 (OS9 endoplasmic reticulum lectin)
- TM4SF4 (transmembrane 4 L six family member 4)
- ADTRP (androgen dependent TFPI regulating protein)
- SLC41A3 (solute carrier family 41 member 3)
- CLP1 (cleavage factor polyribonucleotide kinase subunit 1)
- CREB5 (cAMP responsive element binding protein 5)
- SQLE (squalene epoxidase)
- RHEB (Ras homolog, mTORC1 binding)
- RRAS2 (RAS related 2)
- BCL2L1 (BCL2 like 1)
- NRG4 (neuregulin 4)
- ATF3 (activating transcription factor 3)
- UBC (ubiquitin C)
- UNC50 (unc-50 inner nuclear membrane RNA binding protein)
- TMEM14C (transmembrane protein 14C)
- AQP5 (aquaporin 5)
- FXYD3 (FXYD domain containing ion transport regulator 3)
- TMEM14A (transmembrane protein 14A)
- FAABTP (fatty acid amide binding transmembrane protein)
- SERINC1 (serine incorporator 1)
- FAM3C (FAM3 metabolism regulating signaling molecule C)
- RIMS3 (regulating synaptic membrane exocytosis 3)
- TAP1 (transporter 1, ATP binding cassette subfamily B member)
- DOLK (dolichol kinase)
- RABAC1 (Rab acceptor 1)
- STX8 (syntaxin 8)
- CNPY3 (canopy FGF signaling regulator 3)
- APOA2 (apolipoprotein A2)
- PRKACA (protein kinase cAMP-activated catalytic subunit alpha)
- TIMM17B (translocase of inner mitochondrial membrane 17B)
- PRKACG (protein kinase cAMP-activated catalytic subunit gamma)
- CES1 (carboxylesterase 1)
- BNIP2 (BCL2 interacting protein 2)
- USE1 (unconventional SNARE in the ER 1)
- PRKACB (protein kinase cAMP-activated catalytic subunit beta)
- SLC29A2 (solute carrier family 29 member 2)
- PLLP (plasmolipin)
- SPOCK3 (SPARC (osteonectin), cwcv and kazal like domains proteoglycan 3)
- FXYD6 (FXYD domain containing ion transport regulator 6)
- PNLIPRP1 (pancreatic lipase related protein 1)
- HCFC1 (host cell factor C1)
- BTN2A2 (butyrophilin subfamily 2 member A2)
- RPRM (reprimo, TP53 dependent G2 arrest mediator homolog)
- CYBC1 (cytochrome b-245 chaperone 1)
- UBE2J1 (ubiquitin conjugating enzyme E2 J1)
- HMOX1 (heme oxygenase 1)
- AQP1 (aquaporin 1 (Colton blood group))
- VKORC1 (vitamin K epoxide reductase complex subunit 1)
- TAF4 (TATA-box binding protein associated factor 4)
- DDIT3 (DNA damage inducible transcript 3)
- PSENEN (presenilin enhancer, gamma-secretase subunit)
- CTSW (cathepsin W)
- TMEM100 (transmembrane protein 100)
- KRTCAP2 (keratinocyte associated protein 2)
- FAM3A (FAM3 metabolism regulating signaling molecule A)
- SEC61G (SEC61 translocon subunit gamma)
- CCR5 (C-C motif chemokine receptor 5)
- RUSF1 (RUS family member 1)
- LAT (linker for activation of T cells)
- CREB3L3 (cAMP responsive element binding protein 3 like 3)
- ABHD16A (abhydrolase domain containing 16A, phospholipase)
- LPCAT2 (lysophosphatidylcholine acyltransferase 2)
- CMTM5 (CKLF like MARVEL transmembrane domain containing 5)
- ATF4 (activating transcription factor 4)
- ZDHHC21 (zDHHC palmitoyltransferase 21)
- EMD (emerin)
- CREBRF (CREB3 regulatory factor)
- PTDSS1 (phosphatidylserine synthase 1)
- ACSF2 (acyl-CoA synthetase family member 2)
- CGRRF1 (cell growth regulator with ring finger domain 1)
- APH1A (aph-1A gamma-secretase subunit)
- LILRB5 (leukocyte immunoglobulin like receptor B5)

Link: http://www.ncbi.nlm.nih.gov/gene/10488
